Organism: Homo sapiens
Source: ChEA3 tissue library, innate immunity
Content: genes co-expressed with the factor in samples of this tissue

Co-expressed genes (299):
ZNF491 FAM185A G2E3 ZNF81 ZNF548 CDC5L TUBA4B RPL7P21 LEO1 MYO9A RP11-241F15.3 TUBB8P1 LRRC18 FAM209A IGHJ3P NT5C1B PMS2P11 RFPL2 USP28 WDCP DYNLL1P4 RP11-627D16.2 H2BC19P LCN8 PRY2
RP11-98L12.2 OR7E21P PRY IGKV2-29 PTP4A1P3 RIMKLBP1 GNAT3 RP11-347H15.3 RP11-655M14.14 RP4-758J24.4 PHB1P15 MYCLP2 AC091813.2 BUB1P1 GS1-388B5.6 IGHV2-70 ADAM18 TRBVA RFPL4AP6 ASIC5 AC000041.10 RP11-321E2.2 RADIL PCDHGB1 TRBJ2-6
ATP5MC1P3 TRMT61B IDSP1 AL008723.1 RP11-730B22.1 CES1P2 FAM209B LNX2 PALM2AKAP2 SPDYE18 NKIRAS1 BANF1P3 RP11-1036F1.1 ADAM5 AC004980.8 PHB1P6 RP11-577H5.1 RP11-52I18.1 ELMOD2 OR4F13P CNTRL RP11-432M8.2 RP11-432M8.5 DUX4L17 SLC22A14
ZNF831 RPL21P120 THADA AQP11 AP003068.18 FAM182B HSDL2 AOPEP AC009413.2 ZKSCAN7 RCOR3 RP11-277P12.6 RP11-805L22.2 PEBP1P3 FANCD2P2 RP11-428G5.7 TUBGCP4 WNT16 AC002310.11 HMG20A BMS1P4 MICU3 PLEKHG7 EPS15 GNB5
ARL5A P2RX6 UBE3B SLC10A1 RP11-181C21.4 SLC22A2 RP11-254B13.4 ZNF106 RP11-2J18.1 DUX4L26 CARF ACAD11 IGKV3D-20 RPL9P25 CFAP52 LINC00431 CNTNAP5 LRRC37A9P RP11-989E6.11 FERP1 RP3-337H4.6 TMPRSS12 FNBP1P1 USP48 ANKMY2
PIDD1 SAXO2 ZNF91 RIPOR2 AGMO NEK1 MTND5P2 TRBJ2-2P RP11-274B21.1 CFTR RPL7L1P10 DCP2 BHMT RP11-460N11.2 PLG CTD-2331H12.8 AACS OXR1 INTS10 CTD-2623N2.3 RP11-274B21.13 KDM5A ZNF217 RP11-474L11.5 TRIM17
DNM1P51 PHF20L1 RP11-1277A3.2 CEP295 LRRC37A17P BCRP2 RP11-809N15.3 ARL17A RP11-188C12.2 LINC01347 LUZP1 TASOR PRMT9 TPI1P2 PEX1 CTD-2545M3.6 PUM1 ELP4 CDH9 CPHL1P SPATA2P1 B3GNT4 ERCC6L2 CSNK1A1P1 RBBP4
KIAA1143 ARB2A FCRL3 OXNAD1 ASCC3 PCMTD1 FBXO16 ARL14EP SF3A3 IGKV3-20 HHIP NAE1 FAM124B H3C1 EMSY C1orf87 NEMF LYVE1 ZNF644 CCNG1 RP13-198D9.4 BCL7A ASS1P1 ZNF250 HOATZ
KDM4C UMODL1 NUTM2B GLE1 RERG RNF170 ZNF619 ZNF253 ANGPT2 DGKG H4C1 NPB TMEM50B IGHVII-28-2 FBXO25 SYCP2 VPS53 RTL10 SARM1 LIPC MANEA ADD3 KRABD4 TPR H2BC8
FAM20B PIGY SENP6 RANBP6 N4BP2L2 PDS5A NSD1 RP11-446E24.4 AP1AR H3C13 CTF1 DNAJC10 RIF1 AC010287.1 GSTCD SRBD1 GOLGB1 RP11-22B10.3 NUP43 ZNF614 RP11-507M3.1 EVPL ICE2 RPE H4C14
TTPA POMK IGKV2D-29 RFPL3S ELP2 MTREX SF3B1 MTR SAMD7 DHTKD1 ZCCHC9 CH17-264B6.4 SYDE2 DCK WRN ATAD2B MAN2A1 XPO1 MTAP LMAN2L USP9X ING1 H2BC12L DARS1 ZNF439
SMCHD1 ZNF785 SSX7 AC006335.11 MOB1A MAN1A2 ELP3 HERC2P3 EEF1AKMT1 LMAN1 DDN H2BC18 RP11-762H8.2 ALMS1 BBX SYT9 AP1M2 RP11-160A9.3 ZDBF2 SSBP2 TMEM107 CHD1 PIBF1 LRRC77P

Transcription factor: ZSCAN31 (zinc finger and SCAN domain containing 31)
